microRNA set: phospholipid dephosphorylation (GO:0046839)
Species: Mus musculus
Database: miEAA, GO Annotations indirect mature

microRNAs (33):
mmu-miR-450b-3p, mmu-miR-34b-5p, mmu-miR-340-5p, mmu-miR-297a-5p, mmu-miR-181c-5p, mmu-miR-17-5p, mmu-miR-19b-3p, mmu-miR-129-2-3p, mmu-miR-434-3p, mmu-miR-30e-5p, mmu-miR-181b-5p, mmu-miR-582-5p, mmu-miR-3064-5p, mmu-miR-758-3p, mmu-miR-3085-3p, mmu-miR-181a-5p, mmu-miR-1953, mmu-miR-324-3p, mmu-miR-181d-5p, mmu-miR-3470b, mmu-miR-26a-5p, mmu-miR-5101, mmu-miR-3100-5p, mmu-miR-3087-3p, mmu-miR-16-5p,
mmu-miR-149-5p, mmu-miR-9-5p, mmu-miR-335-3p, mmu-miR-1896, mmu-miR-124-3p, mmu-miR-129-1-3p, mmu-miR-709, mmu-miR-692
